Regulatory T (Treg) cell, Kidney, Renal Cell Carcinoma
Homo sapiens, CellMarker 2.0

Cell Ontology: CL:0000815
Papers: Single-cell transcriptomes from human kidneys reveal the cellular identity of renal tumors. Science (New York, N.Y.) 2018 (PMID 30093597)
Tissue: Kidney
Condition: Renal Cell Carcinoma

Marker genes (7):
- CD3D (CD3 delta subunit of T-cell receptor complex): experiment (PMID 30093597)
- CTLA4 (cytotoxic T-lymphocyte associated protein 4): experiment (PMID 30093597)
- FOXP3 (forkhead box P3): experiment (PMID 30093597)
- IL32 (interleukin 32): experiment (PMID 30093597)
- TNFRSF18 (TNF receptor superfamily member 18): experiment (PMID 30093597)
- TRAC (T cell receptor alpha constant): experiment (PMID 30093597)
- TRBC2 (T cell receptor beta constant 2): experiment (PMID 30093597)
